Organism: Homo sapiens
Source: Harmonizome dataset TargetScan Predicted Nonconserved microRNA Targets
Set type: microRNA
Association: target gene-microRNA associations predicted using nonconserved miRNA seed sequences
Measurement: association by computational motif search

Genes (507):
ZNF570 DENND10 PEBP1 SUMF2 SPATA6 PLOD3 MALL NELL2 ZNF268 WEE1 SLC25A18 C8A C18orf32 KLLN TMEM17 C1QTNF7 PGPEP1L CIAPIN1 CCDC91 NXPH1 UBL3 UBE2U SLC9A2 SLC2A12 DISC1
LPAR2 MCM9 RPL17-C18orf32 TTK SBSPON KRTAP26-1 HDHD2 HELZ2 AURKA MS4A2 MYO16 SPRR1B SPR KIAA1210 BATF2 TMPO TYW1B CYRIB GNL1 RNASE13 LEFTY2 SMC1B MAGEA1 POLR3G EDA
RAB8B RND3 MYT1 HEPHL1 SPAG17 MSI2 SPRYD7 GATA6 SPTSSA DGKE DENND2D MOG TMEM220 USP46 GRPR MINAR1 ESCO2 MTF2 NOTCH3 GPD2 SPRR3 CD300LD-AS1 MXRA7 OGDH ZNF581
CPSF4 OIT3 CLEC2D FECH RUFY1 ADGRE2 C11ORF48 TRIM27 BMERB1 OMD SNX2 CSMD3 PADI3 SQSTM1 PDZD2 CASP6 PAQR4 NLRP8 FRY PGD MTMR9 TWSG1 C10orf67 EFNA4 CLCN4
RGS2 LSM8 EFHD1 TPX2 TRIM7 ANKMY2 GNAI1 NTRK2 SCYL2 KCTD9 KRT86 ZNF80 PA2G4 INA C1QTNF2 PADI4 CHP2 PDCD2 ATP6V1C2 ZNF229 ATP10B CEP152 ZNF558 TAP1 CRISP1
KIF20B SCG3 PAFAH1B1 PHGDH ALDH3A2 MAML3 LAP3 MYCBP PTER MAGED2 PLPPR1 AGK CHD2 CYP4F3 AKT3 CRACDL IRAK4 NKPD1 WFS1 TLK1 PIGZ TEX261 KHNYN CASC3 TWF1
ZFYVE26 RNF180 PDE5A GAP43 GNGT2 MEX3B ZFP90 KLK11 GFUS KIAA0232 ZNF584 KIF3A BBIP1 LRRC10 EXT2 ACER3 EMILIN2 PRDM7 FBXO22 SMC5 RIMKLA C2CD5 RPAP2 CDH12 RABL6
GJB3 DOLPP1 BRD3 TNIP2 KLHDC1 CLTRN ADAMTS2 CHEK2 CCZ1B MLEC BTBD1 NCEH1 RHOV WDR83OS CSAG3 KIAA0408 GOSR2 LYVE1 ADAMTSL4 NBPF11 CSAG1 ABCF1 P3H1 GPD1L MTCL3
MCEMP1 AP5Z1 NFIL3 MAGEA4 LRRC10B HMCN1 RAB10 TESMIN IL2RA CCZ1 TEC DMC1 MED29 KCNK15 DRD2 HOXD1 VCF2 ZNF605 FCSK STOML3 LTN1 SHISA9 TMEM252 SYN1 DYNC2LI1
APC DHRS11 TMPPE MTRR SH3GLB1 QRICH1 SINHCAF RUFY2 SMC6 CIMIP5 SLC25A30 ARPIN-AP3S2 FAM120AOS HOXC6 CYP4F2 HSD17B2 VPS13C PIK3CA BNIP3 RAB12 GAS1 RABGEF1 NPR3 TMEM135 KICS2
NBPF15 SOD3 ZNF567 IL15 SLIT1 SPN AP3S2 ZNF519 KRTAP5-4 SLC35A4 COL11A1 PLIN1 AOPEP MEA1 KNG1 HTR2B ZHX1 MPEG1 GLCCI1 PRKACB CCDC178 SIRPB1 ZNF709 PGRMC1 LRAT
HDAC11 FASTKD4 KCNJ2 UNC79 MAGEA8 FOXK2 MMAA AK2 NUP188 CADM1 SLC35C1 CORO6 ZDHHC15 ANO3 EIF3L DTWD2 STEAP4 ARHGAP8 IGDCC3 SLC49A4 RPS23 GLRX ITPK1 PAPPA H2AZ1
KLHL42 EPC2 SEPTIN2 MED21 CSGALNACT2 ZNF426 GK CGNL1 EMX2 GLE1 SART3 STRADB GADL1 GOLGA6L10 SEMA4A FANCM LIN28B CCDC9B SNX6 ARFGEF2 PLA2G2D SPATA33 JPH3 BRINP1 ACKR4
ARPP19 NAP1L1 ZXDC RGPD1 DPY19L3 CNOT4 IL17RE PCDH11X MED13L BAZ1B WSCD1 MRPL10 CADPS CNTNAP1 PGCKA1 NEO1 GOLGA6L9 CES3 OASL MRPS10 NTF3 DNM2 PTP4A1 FAM20B HSD17B7
CTTNBP2NL TAB3 MTMR4 SEC31B SLC25A53 RIGI NIP7 PCDH11Y ZNF763 ZNF184 NAT9 TPK1 SYT3 LATS2 NDUFAF6 FAXDC2 SYNM EPB41L4A ARC PRUNE2 HMGN1 TRAF5 BRD4 ODAPH BCL2L13
DRC9 KRT77 TPP2 USP4 FCAR PPP1R15B RPS6KC1 MPP2 BMPR1B OSBPL2 ZBTB10 UTS2B IGFL4 SH3TC2 PRR32 IL17RA AP5M1 NXT2 POU2F1 RNF170 NR2E3 ASB8 LUC7L3 TMEM106B GOLGA8A
ITGB2 SLC22A5 RBM4B MTMR2 LRP8 GOLGA8B STARD7 CBLN3 RBPJL PCBP4 ADAMTS14 DVL3 NT5DC1 GLYAT KCNJ8 RNF145 SLC39A8 TSC22D4 PEAK1 BCKDK ENSA SEC24C VOPP1 UPP2 TNFRSF13B
PRIM2 KAZALD1 ESM1 ZC3H6 AQP9 AAK1 ZRANB2 PER3 LSM12 COX15 WDR77 SIRT3 MRPL43 DFFA DOK4 SHANK2 MAST4 GPX8 CLLU1-AS1 MICU3 GEMIN5 TMEM164 SEC61A1 SLC37A2 AFDN
PATE1 F9 TRIM52 ZNF512 TMEM141 TCHP USP27X ZNF507 ATXN7L1 FAM171A1 PLCG2 TARP PPM1B ZNF816 FBXO40 TSPO2 SOCS7 CAMKMT NCKAP5 SACM1L HOXB13 RBM33 CHD6 LMNTD1 HEATR1
ZNF563 RNF149 NACC2 HOGA1 CDC14A GPR39 NDUFB2 DPY19L4 ADH6 DIPK2B OSCAR LINC01205 IQGAP3 FFAR2 CYP19A1 ALPK3 SLC30A5 MOBP KRT2 BAIAP3 ZNF559 LMNB1 PGC ACD WARS1
SPATA31J1 CXCL9 MILR1 BAALC CLEC4E MAP7D3 KRT74

Set: hsa-miR-759
microRNA 759. microRNAs (miRNAs) are short (20-24 nt) non-coding RNAs that are involved in post-transcriptional regulation of gene expression in multicellular organisms by affecting both the stability and translation of mRNAs. miRNAs are transcribed by RNA polymerase II as part of capped and polyadenylated primary transcripts (pri-miRNAs) that can be either protein-coding or non-coding. The primary transcript is cleaved by the Drosha ribonuclease III enzyme to produce an approximately 70-nt stem-loop precursor miRNA (pre-miRNA), which is further cleaved by the cytoplasmic Dicer ribonuclease to generate the mature miRNA and antisense miRNA star (miRNA*) products. The mature miRNA is incorporated into a RNA-induced silencing complex (RISC), which recognizes target mRNAs through imperfect base pairing with the miRNA and most commonly results in translational inhibition or destabilization of the target mRNA. The RefSeq represents the predicted microRNA stem-loop. [provided by RefSeq, Sep 2009] (NCBI Entrez Gene Database, 100313778)
Link: http://www.targetscan.org/cgi-bin/targetscan/vert_70/targetscan.cgi?mirg=hsa-miR-759
